positive regulation of long-term synaptic depression
Bos taurus, Gene Ontology annotations

Any process that activates or increases the frequency, rate or extent of long term synaptic depression.

Identifier: GO:1900454
Synonyms: positive regulation of long term synaptic depression; up regulation of long term synaptic depression; up-regulation of long term synaptic depression; upregulation of long term synaptic depression
Parent terms: is a positive regulation of biological process; is a regulation of long-term synaptic depression
Regulates: positively regulates long-term synaptic depression
Aspect: biological process
Evidence codes: IEA electronic annotation

Genes annotated directly (3):
- KCNB1 (potassium voltage-gated channel subfamily B member 1): involved in, IEA
- GRID2 (glutamate ionotropic receptor delta type subunit 2): involved in, IEA
- CBLN1 (cerebellin 1 precursor): involved in, IEA
